Organism: Danio rerio
Source: Gene Ontology annotations
Aspect: biological process
Evidence codes: ISS sequence or structural similarity

Genes annotated directly (1):
- tmem182a (transmembrane protein 182a): involved in, ISS

GO term: negative regulation of myoblast differentiation
Any process that stops, prevents, or reduces the frequency, rate or extent of myoblast differentiation. A myoblast is a mononucleate cell type that, by fusion with other myoblasts, gives rise to the myotubes that eventually develop into skeletal muscle fibers.
Identifier: GO:0045662
Synonyms: down regulation of myoblast differentiation; down-regulation of myoblast differentiation; downregulation of myoblast differentiation
Parent terms: is a negative regulation of cell differentiation; is a regulation of myoblast differentiation
Regulates: negatively regulates myoblast differentiation
